Atrial septal defect coronary sinus
Homo sapiens, Enrichr library Rare Diseases AutoRIF Gene Lists

Set type: genes associated with a disease
Resource: https://amp.pharm.mssm.edu/geneshot/

Genes (23):
- ADO (2-aminoethanethiol dioxygenase)
- AGA (aspartylglucosaminidase)
- APCS (amyloid P component, serum)
- ARC (activity regulated cytoskeleton associated protein)
- BAD (BCL2 associated agonist of cell death)
- CAD (carbamoyl-phosphate synthetase 2, aspartate transcarbamylase, and dihydroorotase)
- COIL (coilin)
- CPE (carboxypeptidase E)
- DAP (death associated protein)
- ECD (ecdysoneless cell cycle regulator)
- HP (haptoglobin)
- KIT (KIT proto-oncogene, receptor tyrosine kinase)
- MAL (mal, T cell differentiation protein (MAL blood group))
- MSN (moesin)
- NF1 (neurofibromin 1)
- NODAL (nodal growth differentiation factor)
- PAH (phenylalanine hydroxylase)
- PTS (6-pyruvoyltetrahydropterin synthase)
- REN (renin)
- SRI (sorcin)
- STAR (steroidogenic acute regulatory protein)
- TEC (tec protein tyrosine kinase)
- TNF (tumor necrosis factor)
